Organism: Homo sapiens
Source: Harmonizome dataset GeneRIF Biological Term Annotations
Set type: biological term
Association: gene-biological term associations from literature-supported statements describing functions of genes
Measurement: association by literature curation

Genes (23):
- ABL2 (ABL proto-oncogene 2, non-receptor tyrosine kinase)
- ADM (adrenomedullin)
- CAMP (cathelicidin antimicrobial peptide)
- CCL2 (C-C motif chemokine ligand 2)
- CXCL10 (C-X-C motif chemokine ligand 10)
- CXCL8 (C-X-C motif chemokine ligand 8)
- DEFB4A (defensin beta 4A)
- HMGB1 (high mobility group box 1)
- IL12RB1 (interleukin 12 receptor subunit beta 1)
- IL18 (interleukin 18)
- IL4 (interleukin 4)
- IRGM (immunity related GTPase M)
- MAPK1 (mitogen-activated protein kinase 1)
- MAPK14 (mitogen-activated protein kinase 14)
- MAPK3 (mitogen-activated protein kinase 3)
- MAPK8 (mitogen-activated protein kinase 8)
- MIR146A (microRNA 146a)
- PIK3CG (phosphatidylinositol-4,5-bisphosphate 3-kinase catalytic subunit gamma)
- PTGS2 (prostaglandin-endoperoxide synthase 2)
- TLR2 (toll like receptor 2)
- TLR4 (toll like receptor 4)
- TLR9 (toll like receptor 9)
- TNF (tumor necrosis factor)

Set: bovis
